Gene list: PMC9306206-12915 2022 1367 MOESM8 ESM.xlsx-Table S9 - JIP-Gene SMAD4
Species: Homo sapiens
Database: Enrichr library Rummagene transcription factors
Study: PMC9306206
Set type: gene sets mined from supplementary tables of open-access papers
Resource: https://rummagene.com/

Genes (103):
ACRV1, AGK, ANKRD6, ANXA10, ANXA3, ARB2A, ARL6IP6, ATXN7L2, B3GAT1, B3GNT3, CALU, CCDC102A, CD160, CDC27, CHST12, COG4, COL22A1, CSNK1E, CYP26C1, CYP7B1, DDX10, DDX19A, DNAJB7, DNASE1L3, E2F2,
EEFSEC, ELOVL2, EMC10, ENPP6, ERCC4, ERCC8, FAM209A, FAM209B, FMO3, FNDC3A, GBA1, GDF3, GJA10, GJA8, GOLT1B, GRIK5, GUCA2A, HBB, HBD, HID1, HLA-DRA, HNRNPC, HNRNPCL1, HNRNPCL2, HNRNPCL4,
HNRNPUL1, HSF5, IL36A, KLHL30, LSM5, LYRM2, MDH2, MDN1, MOGAT2, MRTFB, MTX3, NDUFAF2, NELFA, OPN1SW, OR6C76, OTOP2, PARS2, PATE2, PLBD2, POLR1E, PPM1E, PPM1N, PPP1R11, PRPF40A, RAD51C,
RBBP4, RGS6, RNF183, SEC24B, SEPTIN4, SF3B3, SIRT6, SLC8B1, SMARCD3, SPIB, SPRED2, STYXL1, SYNC, TLCD2, TLNRD1, TMEM54, TPRN, TPTEP2-CSNK1E, TRIM40, TSLIG1, TUBA1B, UBE2K, UQCC4, ZBTB8A, ZNF574,
ZNF683, ZNF691, ZNF804A
